NCI-H358
Homo sapiens, Harmonizome dataset COSMIC Cell Line Gene CNV Profiles

Set type: cell line
Association: gene-cell line associations by copy number variation of gene across cell lines
Measurement: copy number variation by microarray

Low copy number (2):
SNORD27, CES1P1
